# MP_DECREASED_CELLULAR_HEMOGLOBIN_CONTENT

Organism: Mus musculus
Source: MSigDB 2026.2.Mm, Mammalian Phenotype Ontology

decrease in the mean of the red blood cell hemoglobin concentration (RBC CH) histogram, which represents the distribution of red blood cells by the amount of hemoglobin present in each individual cell independent of cell volume

Members (8):
Sptb, Slc11a2, Slc25a37, Ank1, Jak1, Spta1, Epb41, Tmem14c

Exact source: MP:0008956
